Organism: Sus scrofa
Source: Gene Ontology annotations
Aspect: biological process
Evidence codes: IEA electronic annotation

Genes annotated directly (1):
- HTR1A (5-hydroxytryptamine receptor 1A): involved in, IEA

Further genes annotated to more specific terms (1):
- HPRT1 (hypoxanthine phosphoribosyltransferase 1)

GO term: regulation of dopamine metabolic process
Any process that modulates the frequency, rate or extent of the chemical reactions and pathways involving dopamine.
Identifier: GO:0042053
Synonyms: regulation of dopamine metabolism
Parent terms: is a regulation of catecholamine metabolic process
Regulates: regulates dopamine metabolic process
Child terms with annotated genes: positive regulation of dopamine metabolic process (1)
